GO term: copper ion export
Species: Rattus norvegicus
Database: Gene Ontology annotations
Description: The directed movement of copper ions out of a cell or organelle.
Identifier: GO:0060003
Synonyms: copper export
Parent terms: is a copper ion transmembrane transport
Aspect: biological process
Evidence codes: IBA biological aspect of ancestor; IEA electronic annotation; IMP mutant phenotype; ISO sequence orthology; ISS sequence or structural similarity

Genes annotated directly (3):
- Atp7a (ATPase copper transporting alpha): acts upstream of or within, ISO | involved in, IMP PMID:22442359; IMP PMID:26722473; ISS; IBA; 2 more
- Atp7b (ATPase copper transporting beta): involved in, IMP PMID:24614235; IBA; IEA
- Atox1 (antioxidant 1 copper chaperone): involved in, IMP PMID:22442359
